Organism: Homo sapiens
Source: Enrichr library ProteomicsDB 2020
Set type: proteins with high abundance in a cell line or tissue by mass spectrometry
Resource: https://www.proteomicsdb.org/

Genes (184):
ABHD11, ABRACL, ACTB, ACTBL2, ADAT1, AHDC1, ALB, ANKRD27, ANP32B, APOC3, ARHGAP39, ASNS, ATP10B, AZGP1, BARD1, BCOR, BLVRB, CALML5, CASZ1, CBFA2T2, CCT2, CKMT1B, CLPP, CNIH4, COMT,
COQ6, CRABP2, CRTC2, CRYAB, CSPP1, CSTB, CYP1B1, DDT, DDX6, DERL1, DHX35, ECH1, EEF1A2, EEF1B2, EEF1D, EEF1G, EFHD1, EIF1, EIF4A1, ELAPOR1, ELOF1, ELOVL7, EPC1, EVI5, FAAP100,
FBP1, FBXO11, FCER1G, FH, FKBP4, GAPDH, GCSH, GNPNAT1, GPI, GSTZ1, GTF2IRD1, GYG1, HDGF, HECA, HPRT1, HSP90AB1, HSPB1, IDH2, ITGB8, ITIH2, KCTD15, KDM4A, KDM6A, KRT16, KRT18,
KRT19, KRT8, LARP6, LATS1, LMTK2, LXN, LYST, MANSC1, MB, MCL1, MDH2, MED27, MIF, MRPS18C, MT-ATP6, NACA, NDEL1, NFIB, NFIX, NIPSNAP1, NRAS, NUDT19, PCBP1, PCK2, PDCD5,
PDCD6, PEBP1, PHF12, PHF21A, PHKG2, PLXNA2, POLI, PPIA, PPIC, PRMT6, PROM1, PSMA5, PSMB1, PSMB2, PSMB3, PSMC6, PSMD11, PSMG3, PTGES3, PYGM, QPRT, REST, RGL2, RHPN2, RNH1,
ROS1, RPL12, RPL23, RPL30, RPL9P8, RPLP2, RPS10, RPS12, RPS26, RPS3, RPS6KB1, RPS8, RPSA, SENP6, SERPINA7, SIK2, SLC31A1, SLC3A2, SNRPD1, SNX14, SPR, SREBF2, SRSF2, STARD13, STC2,
STEAP3, SYPL1, TACSTD2, TAGLN2, TATDN1, TAX1BP3, TBX3, TFAP2A, TIMM13, TMEM205, TNRC18, TNRC6C, TPCN1, TPD52, TPD52L1, TPD52L2, TPI1, TRERF1, TRIM4, TRPS1, TTC21B, TTPAL, TUBA1C, TUBB4A, TXN,
UBE2C, UBE2N, UBQLN1, UMPS, USP40, WIPI1, XIRP2, XXYLT1, ZBTB2

Gene set: Breast HCC-1599 PDB:200002 HCC1599 R2-1
